# Exercise-induced myalgia

Organism: Homo sapiens
Source: DisGeNET, all sources
Class: Sign or Symptom

Score 0.1 to 0.3 (32):
- DMD (dystrophin)
- ACADM (acyl-CoA dehydrogenase medium chain)
- ACADVL (acyl-CoA dehydrogenase very long chain)
- AMPD1 (adenosine monophosphate deaminase 1)
- AMPD3 (adenosine monophosphate deaminase 3)
- BIN1 (bridging integrator 1)
- CAV1 (caveolin 1)
- CAV3 (caveolin 3)
- DNM2 (dynamin 2)
- FLNC (filamin C)
- FOS (Fos proto-oncogene, AP-1 transcription factor subunit)
- LAMA2 (laminin subunit alpha 2)
- LMNA (lamin A/C)
- MYF6 (myogenic factor 6)
- PGAM2 (phosphoglycerate mutase 2)
- PGK1 (phosphoglycerate kinase 1)
- PHKA1 (phosphorylase kinase regulatory subunit alpha 1)
- PPARG (peroxisome proliferator activated receptor gamma)
- PYGM (glycogen phosphorylase, muscle associated)
- RYR1 (ryanodine receptor 1)
- STIM1 (stromal interaction molecule 1)
- DYSF (dysferlin)
- MATR3 (matrin 3)
- AGPAT2 (1-acylglycerol-3-phosphate O-acyltransferase 2)
- TRIM32 (tripartite motif containing 32)
- BSCL2 (BSCL2 lipid droplet biogenesis associated, seipin)
- RRM2B (ribonucleotide reductase regulatory TP53 inducible subunit M2B)
- MTMR14 (myotubularin related protein 14)
- ANO5 (anoctamin 5)
- RNASEH1 (ribonuclease H1)
- CAVIN1 (caveolae associated protein 1)
- SLC25A42 (solute carrier family 25 member 42)

Score below 0.1, mostly text-mined (5):
CD36 LPIN2 LPIN1 LPIN3 FKRP

UMLS: C1850830
